H3K36me3 spleen mm9
Mus musculus, Enrichr library ENCODE Histone Modifications 2015

Set type: genes marked by a histone modification in a cell type, from ChIP-seq
Resource: http://genome.ucsc.edu/ENCODE/downloads.html

Genes (1997):
Zfand1, Rpp25l, Snora24, Mir1934, Gnpat, Tcf7, Scd2, Xtbd1, Mirlet7d, Ptk7, Thada, Gnl1, Jtb, Tsc22d2, Scd1, Eif4g2, Plekhn1, Lsp1, Mir1306, Snora7a, Mir367, Esam, Ndor1, Snhg1, Smc3,
Snord33, Tdrd7, Psmb7, Hes1, Arhgap27, Mir3473c, Rbm7, Pelo, Cmtm7, Fnip1, Tmem81, Rexo2, Snx19, Smim18, Fbxl12, Tbc1d10b, Cpt1b, Slc25a45, Dancr, Mir101b, Mir3074-1, Syce1l, Haao, Prr29, Rnf40,
Nlrc5, Eif5, Elmo3, Rps7, Chst3, Scyl1, Psph, Grin2c, 1700109H08Rik, Ttc9c, Gnl3l, Rela, Srsf7, Osgep, Dnaja2, Mir200c, C1qbp, Rfk, Tut1, Snx22, Bcl7c, Ndufa2, Arid4a, Garre1, Rps27,
Mvp, Prdm10, Irf2bp1, B3galt4, Zfp703, Nup210l, Zfp652, Limd2, BC035044, Mir1955, Snora31, Orm2, Dmap1, Sf3a2, Id3, Mir30d, Cntf, Mir26b, Cfap53, Eif3g, Otub1, Zfp513, H2-DMb1, Abcf3, Cul7,
Sf3b3, Pold4, Vps11, Icosl, Ly6e, Ppp1r10, Gm7367, Snord90, Snord65, Alkbh3os1, Gps1, Kat5, Ndufs1, Cstf2t, Swap70, Pigyl, Snhg5, Rbm4b, Rpl7, Mief1, Timm13, Fsaf1, Aoc2, Cyp26c1, Bud13,
Exosc9, Hspa8, Prr14, Sfr1, Cfl2, Lrp10, Ppia, Dyrk1b, Tssk2, Mir1967, Dpm2, Smarcad1, Insyn2b, Dnajb14, Zfp36l2, 6330549D23Rik, Ubap1l, Phf11c, Gadd45a, Rpl23, Gm16982, Insl3, Cyb561a3, Rilp, Snord1b,
Spag1, Agbl2, Gnl3, D730005E14Rik, Mir877, Crnkl1, Bltp3a, Ndufb10, Acd, Mir302b, Mir3068, Mir92-1, Snord67, Zfp775, Asb6, Cort, Dynlt4, Mir26a-2, 1700067K01Rik, E130317F20Rik, Snora44, Mrpl17, Mrps16, 0610030E20Rik, Yju2,
Mir3103, Icam2, Cd22, Mirlet7g, Scarna13, Plp2, Thap3, Snord12, Tinf2, Rfng, Hnrnph1, Cox7c-ps1, Ppifos, Trim56, E2f4, Snord58b, Phykpl, Suox, Kcnj14, Cep135, Gm15772, 1700102P08Rik, Tbcb, Rab5if, Snx5,
Mirlet7f-2, Psmc1, Snora19, Apeh, Rgs2, Galnt4, Wbp1, Asrgl1, Vma12, Get3, Slc37a4, BC051226, Msh3, Rpl14, Nckap1l, Trappc4, Rps9, Tomm6os, Tmod4, Smad7, Gm15350, Dnase1l1, Snord100, Slc35b1, Hps6,
Fam227b, Mir5098, Sap18b, Fiz1, Rpl12, Mir32, Pax5, Serp1, Pygo2, Cd72, Amh, Snora78, Slbp, Rgl2, Rpl26, Sp3os, Actb, Trub2, Ctrl, Zfp696, Spmip1, A930013F10Rik, Ide, Snord42a, Denr,
Cpsf4, Rplp2-ps1, Tmem88, Atg4d, Usb1, Llph, Vamp2, Noazfp, A930005H10Rik, Bcl11a, Rpl35a, Dda1, Tmed9, Pnn, Emg1, Gzmm, Mir16-2, Smim30, Cbx5, Mir3971, Mir5046, Cpt1c, BC030307, Spata25, Zfp36l1,
Mir5132, Mrto4, Otulinl, Ubxn1, Psmd6, Selenoh, Astl, Rtca, Ccdc154, Slc25a3, Ripor2, Fbxl6, Slc25a5, Sipa1l2, Tlcd1, Zfp39, Flot1, Map3k11, Cyth2, Dqx1, Wdr46, Capn3, Mir3066, Ndst1, Mir93,
Snord91a, Mtarc1, Gm10509, Smim22, Mir302d, Snord37, H2aj, Ppib, H2-Ab1, Mapkap1, Isg20l2, Cnn2, Crip3, Gpbar1, Adnp, Atp5me, Znhit2, Snora16a, Ropn1l, Tuba1b, Poll, Oaz1, Mir5113, Tmem50a, Gm15421,
Lcat, Nkiras2, Snora5c, Ccdc117, Adcy4, 4930579G18Rik, Eaf1, Cyp2t4, Snora34, Rplp1, Tstd1, 1700034H15Rik, Dhx58, Ctxn1, Mir219a-2, Pnma1, Mef2d, Snord1c, Psmb8, Yipf3, Mir762, Drap1, Reep2, 4930507D05Rik, Sac3d1,
Nrn1l, Nob1, Mrpl16, Wnk4, Cers1, Fam98c, Hsd17b1, Ppip5k1, Mdk, Mir106b, Ptprcap, Tfpt, Slc5a5, Golgb1, Neu1, Snora20, Ess2, Mir301, Ankrd61, Srsf5, Marveld2, Ash1l, Particl, Nip7, Snora15,
Ccdc78, Mir27b, Mir142, Ftl1, Rpl18a, Yipf4, Zfp747l1, Mybpc3, Med11, Yeats4, Neurl2, Slc27a3, Wdr77, Pabpn1, Spmip10, A930041C12Rik, Gatd3a, Nolc1, Egln2, Ltb, Clic3, Nmnat1, C1qtnf12, Zbtb9, Slc75a1,
Bud31, Sf3a3, Snord38a, Entrep3, Avpr2, Il2rg, Smarcc2, Snord23, Ttll3, Arfrp1, Zmiz2, Jrk, Tgoln2, Eif3k, Atp5mc1, Tmub1, Angptl1, R3hcc1, Sbds, Smg8, 2010016I18Rik, Snord4a, Exosc2, Rps8, Pard6a,
Dpp8, Vcpip1, Phf23, LOC547349, Snord88c, Snora52, Dusp2, Wdr45, Mrps2, 5730488B01Rik, Rps3, Mrpl9, Polg, Rrp36, Lman2, 4933427D14Rik, Eif4a3, Poglut1, Cdca4, Pbrm1, AI467606, Emsy, Ddx56, Ndufaf3, Babam1,
Snora62, Lcorl, Mir1981, Kat2a, Zfp954, Mir141, H2ax, Hsp90b1, Zfp865, Ppan, Mir5129, Cnot12, Mir3474, Mir19b-1, Rps26, Zscan25, Ssmem1, Rsph9, Ankrd2, Cyren, Scarna10, Scrib, Tm6sf2, Eef1a1, Rnf5,
H2-K1, Zfp654, Rusc1, Lrrc56, Cyb561d2, Ncoa3, Pmm2, Frey1, Hmgb2, Psmb6, Serinc4, Vps52, Mtg2, Ggnbp1, BC051537, Aip, Sp3, Pex6, Clk1, Adprhl1, Eif2ak2, Gm12238, Tsc2, Ube2d3, Zfp871,
Cd74, Nlrc3, Hyls1, Mir3069, Ager, Mif4gd, Dennd4b, Mir3097, Ankrd54, Tmc8, Pspn, Zfp397, Mir599, Ldhal6b, Plekha4, Rlf, Phb2, Prpf31, Limd1, Dtx1, Ier5, Rpsa, Pex10, Zfp319, Clint1,
Prrc2a, Btf3, Sec24c, Sdhd, 2310011J03Rik, Anapc16, Cdk4, Mir25, Irak1, Ubox5, Gcnt7, Arl2bp, Polr3c, Bhlha15, Rfc3, Srsf6, Cd24a, Mgat2, Mgat4a, Mir103-2, Rpl7a, Rpl3, Ndufaf7, Nkiras1, Midn,
Mir677, P4hb, Hmces, BC029722, Mrps34, Tssc4, Pgd, Oas1b, Chd8, Fmnl1, Nmi, Slx4, Ube2q1, Foxo3, Dnttip2, Eif4a2, Snord93, Zfp668, Rps17, Ddx55, Zpr1, Mir140, 4930562F07Rik, Srsf2, Mir718,
Dnase1l2, Safb, Gpr108, Fbxo36, Stk10, Abt1, Srp9, Slc38a2, H2-DMb2, Dhdds, Rnaseh2c, Lax1, Dpcd, Pold1, Il18bp, Serpinf2, Serinc3, Rps27l, Xbp1, C920021L13Rik, Elof1, Mta2, C8g, Csad, Myo19,
Rassf7, Msh4, Prkcsh, Tmem209, Eif2a, Baiap2l2, Nr1h2, Rpl29, Naprt, Mir546, Crygs, Rbm8a, Timm50, Rps24, Pigo, Cpne9, Gm128, Pdf, 1700007J10Rik, Ube2frt, Vps13d, Snrnp27, Hspa5, Trim21, Mir3473d,
Mtmr9, Inpp5e, Chchd5, Aifm3, Rsph6a, Txk, Slc61a1, Tm7sf2, Rnf181, Irf2bp2, Slc25a11, Nr3c1, Mir199a-1, Gp5, Fbxl9, Snhg20, Mir686, Mir16-1, Slain1os, Snora41, Tmem167b, Srp68, Arap1, Itpripl1, Sphk2,
Mir1892, Ube2c, Mettl13, Rpl37a, Bach2, Alkbh4, Asap2, Mir128-1, Zfp287, Rpl27a, Ubald2, Ypel3, Rpl5, Wdr1, Mir7-1, Mettl18, Cox15, Cd52, Fastk, Ly6g5b, Mogs, Rpl34-ps1, Lin37, Rps20, Clp1,
Parvg, Ckap5, Gatc, Sike1, Ifi27, Mir3060, Gm10052, Mir3057, Crlf3, Preb, Nat14, Atf4, Rpl36al, Prorsd1, Il11ra1, 9130221H12Rik, Txn2, Camk1d, Rfx5, Itpripl2, Snord8, Dxo, Commd2, Rce1, Mir761,
Clpp, 4921511C10Rik, Zdhhc12, Cox8a, Vasn, Mylpf, Mir3112, Tmem186, Abhd11os, Spaca4, Snhg9, AI837181, Fermt3, Snhg10, Rpl31, Neil1, Parp9, Higd1b, Mrpl18, Mir1894, Dhx16, Cd37, Rbm4, Gdpd3, Arhgef18,
Klhl9, Mir186, Scamp3, Mir697, Mir326, 5830432E09Rik, Usp21, Atp5pb, Vmn2r29, Snrpd2, D4Ertd617e, Poldip2, Cfap61, Ocel1, Cnpy2, Plekha2, Fdx2, Apex1, Btbd6, Ppif, Rpl10a, Snhg17, Mrpl2, Ascc1, Cxxc1,
Dnttip1, Ccdc186, Iscu, Mir3074-2, Polg2, 4930565N06Rik, Gm16907, Mir719, Cnih2, 1110019D14Rik, Rps25, 2010320M18Rik, Mir5119, Mir302c, Mirlet7c-2, Rnf225, Fam43a, Rpl37, Mir1190, Esrra, Rrp1, Snord92, Ccdc51, Ncf2, Atp5f1e,
Zfand4, Stpg4, Mad2l1bp, Ost4, Riox1, Rps16, 4930414N06Rik, AW209491, Macf1, Fscn3, Tmem132a, Tor2a, Ube2s, Lgals4, Snord1a, Tulp3, Zfp579, Zglp1, Snord42b, Aurkaip1, Smim41, Snord73a, A830082N09Rik, Snord88a, Eef2,
Rpusd4, Ankrd49, Mustn1, Syne4, Mir194-1, Hnrnpm, Nle1, Epb41l4aos, Exoc3, 1700094J05Rik, Vps18, Cd2, Rnls, Gm16861, Impdh2, Smndc1, Rpl13a, Cct2, Tap1, Fau, BC024978, Kdelr1, Txndc9, Mirlet7b, Trmt112,
Oaz1-ps, Ubc, Rab26os, Zup1, Brap, 4931431C16Rik, Fadd, Snord57, 3200001D21Rik, Mir324, Msantd4, Cdkl4, Snhg8, Bckdk, Prkag1, Npm1, Gm10416, Tmed1, Irf1, Rpl28, Rnase6, Clec2d, Helq, Sumf2, E130304I02Rik,
Mir103-1, Ccndbp1, Dapk3, Sin3b, D030047H15Rik, Ffar1, Ppp4c, Stx5a, Sf3b4, Mir17hg, Rnf187, Sult1a1, Snord72, Mir22, Dynll1, Nsd3, Nfkbia, Hyal3, Ubb, Rps18, Rpl18, Cbx8, Maf, Pik3r4, Dnah10,
Bltp2, Trip12, Dhfr, Praf2, Wfikkn1, Fibp, Ccdc157, Stx4a, Mir687, Rnf115, Calhm2, Arhgef1, Adam1a, Gale, Ifi27l2a, Ccnl1, Snord55, Coro1a, Gm15471, Atf6b, Sppl2b, Uba52, Tgoln1, Serpind1, Scarna9,
Ankrd23, 6330409D20Rik, Rps6, Zcchc9, Rpl15, Gm16793, Cope, Yy2, Ado, Tmx2, Sys1, Cpeb4, Emc1, Ubl4a, Tti1, H2-Eb1, Rab25, Slfn5os, Zyx, Hspbp1, Copg1, Gdap10, Gm20337, Rbm3os, Ankrd52,
Ik, Tapbp, Coa5, Carns1, Taf8, Psma4, Syvn1, Ppp4r2, Snord11, Il21r, Mir1898, Atp5f1d, Phkg1, Pias1, Cirbp, AU040972, Sigmar1, Trmt44, Snord7, S100g, Mir30e, Rrh, Ms4a6b, Rpp21, Rps4x,
Araf, Mir215, Cdk9, Snord15a, Lypla2, Ddit4, Tmem106a, Irf9, Zfp512b, Rbm5, Uchl4, Dennd1c, Agap2, Tbxa2r, Helz2, Fbxo39, Chmp2a, Hnrnpa0, Map4k1, Pagr1a, Alg11, Med23, Trak1, Krtcap3, Ndst2,
Helb, Mea1, Snora61, Pip4p1, Os9, Wdr81, Hnrnpab, Hsf4, Zranb1, Mcm2, Mir30c-1, Mien1, Zfp35, Tmem204, Septin1, Trip6, Fgf22, Mir24-2, Phf5a, Eif3i, Ucp2, Gpx1, Trim27, Ghrl, E130112N10Rik,
Zfp110, Prkdc, Rps13, Kri1, Rpl23a, Gm16973, Cdk7, Hectd3, Mir721, St6galnac6, Mir1843a, Myh9, Ppp1r15a, 2410004B18Rik, Ccnl2, BC048609, Uqcrq, Snord53, Ino80e, Txnl4a, Mir101a, Mrps18b, D8Ertd738e, Tgfbr3l, Npm3,
Mir1843b, Hgh1, Mrps12, Gm5643, Thoc2l, Aste1, Trim28, Mir207, Pnrc2, 4930594C11Rik, Tpt1, Neat1, Ctsw, Mir18, Cacna1c, Ube2l3, Siglecg, Rps2, Ip6k2, Mir497, Supt16, Mir27a, Gm10390, Znfx1, Ulk3,
Arid3b, Mir29a, Mir24-1, Rtraf, Cited2, Setd1a, Tmem223, Pofut4, Ciao1, Uqcrc1, Mir466i, Arhgap45, Hsd3b7, Thap7, Snord95, Gba2, Lct, Cox5b, Spn, Ssna1, Foxn3, Tgfb1i1, Gabarapl2, Leng8, H3f3b,
Dnaja1, Zfp746, Rpl24, Mir700, Rpl19, Mlst8, Gm6793, Rccd1, Dazap2, Mpp4, Zfp74, Slc35b2, Pcbp1, Actg1, Cebpz, Rsl24d1, Avil, Mgme1, Abhd8, Trim25, Bola2, Nop2, 2610020C07Rik, Purb, Gm12359,
Zmat2, Mcm3ap, Mir20a, Myl12b, Mir1b, Cldn15, Slc25a2, Dhps, Mir1964, Psme2, Cend1, Irf2, Zbtb20, Mrpl12, Mir23a, Apobec3, Pex12, Slc39a2, Secisbp2, Ppp1ca, Tmem234, Dvl2, Clhc1, Nelfb, Mir3064,
H2-Oa, 4931440J10Rik, Stoml2, 1700012D01Rik, Qars1, Scarna3a, Rps27rt, Rpl35, S1pr4, Fam32a, Yipf1, Sack1e, Hmgn2, Fastkd5, Mmp14, Arhgap25, Srp72, Gdi1, Fcer1g, Myg1, Mybbp1a, Nlgn3, Aprt, Cct6a, Ddx41,
2410002F23Rik, Snora64, Mri1, Vps45, Snora81, Pnkd, Psme1, Nradd, Cd19, Hypk, Mir1902, Smim26, Dtd2, Snord61, Hax1, Doc2g, Adam4, Diaph1, Snora36b, 1700008J07Rik, Emp3, Gpr18, Mir23b, Rnf20, Snord89,
Dcxr, Gm14137, Snord34, 2410006H16Rik, Tmem134, Cox6b1, Slc39a3, Yif1a, Adam32, Cxcr6, Blnk, Map4k2, Grina, Sars2, Eif4ebp3, Zfp831, Urod, Gabarap, Ddx5, Exoc8, Mmp23, 0610009L18Rik, Snord66, Kdm4d, Sh3bgrl3,
Tchp, Vipas39, Snord35b, Cox8b, Polr2e, Slc52a2, Stxbp2, Rab24, Clasrp, Snord87, Lrsam1, Afg2b, Maml2, Rab1b, Mrps17, Stat1, 4933406J10Rik, Mir3101, Mir702, Birc2, Gm38431, Zfp36, Rabggta, Mir146, Snord49a,
Aga, Aars2, Tmem179b, Rps27a, Angptl7, 6430562O15Rik, Unc93b1, Scx, Mknk2, Slc2a4rg-ps, Pycr2, Hsf5, Spib, Zbtb37, Rin1, Thumpd1, Mir5107, Mir1966, Gm5801, Rpl21, Gadd45b, Erln, Srek1, Entr1, Rab7,
Bet1l, Eif4a1, Snip1, Sox15, Txnip, Snora26, Slx1b, Snora21, Ficd, Gm17066, Nscme3l, Nop56, Bub3, Myo15a, Pycard, Rex1bd, Ccdc121rt3, Mir1896, Arhgdia, Traf3ip3, Sap25, BC024582, 4930455C13Rik, Eci1, Rbm15b,
Tbcc, Tubb4b, Atp5f1b, Chchd1, Gpr21, Sec61b, A730008H23Rik, Cox7c, Cldn20, Tubgcp6, Tpi1, Ggps1, Rnf167, Pnldc1, Frs3os, Hsd17b10, Snord43, Ubl5, Snord96a, Mir709, Gm15760, Ptger1, H2-Aa, Rpl7l1, Lime1,
Snord69, Epn1, Phyhd1, Srebf1, 4933416M07Rik, Snord15b, Reep4, Iah1, Pdia2, Tmsb4x, Utp25, 1700048M11Rik, Mir1949, Tle5, Snord16a, Dnase1, Arl6ip4, Gapdh, Mir343, Mir328, Sfn, Lfng, Mettl17, Etv3, Syncrip,
Tex54, Snord52, Zfp12, Slc44a4, Eif2b2, Vps33a, Cracr2b, Tnfrsf4, Sf3b2, Nme2, Snord47, Hamp, Psmc4, Brwd1, Pou5f2, Snora30, Snord22, Scarna6, 1700034P13Rik, Kcnk7, Slc22a13b, Zfp747, Egfl8, Ran, Zdhhc11,
Rplp2, Pex5, MIR3096B, Nom1, Sap18, Pop7, Rbm3, Rogdi, 0610039K10Rik, Fam209, Skic2, Lrrn4cl, Sebox, Tmsb10, Mir3076, Hsp90aa1, Coa4, Rdh5, Rpl32, Hus1b, Hnrnpa1, Slx9, 4931403G20Rik, Snx25, Dennd6a,
Mrpl34, Daxx, Kcnip2, Gm5617, Fem1c, Rsbn1, Mir744, Rps29, Srsf1, Scarna3b, Srsf3, Bcap31, Bola3, Bricd5, Kat8, Mir15b, Nfkbid, Rad9a, Nek11, Tcta, Cxcr5, Mpc1l, Grap, Spata32, Prdx2,
Rpl39, Trmt13, Pcyt2, Lrrc18, Nfkbie, Ets1, Rabggtb, Eif3c, Gmeb2, Ly6d, Cflar, Kctd13, H3f5, Mir29b-1, Snhg16, Rbm34, Etnk1, Grcc10, Ddb1, Pik3r2, Rps12, Snhg12, Tapbpl, Snora28, Terf2,
Mybpc2, Zgpat, Mir1933, Pibf1, Snord2, Zfp655, Tprg1l, Gas5, Prr22, Mir5136, Prss53, Hras, Dcaf12, Ankrd37, 4931406H21Rik, Zfp46, Dnaaf2, Mir3960, Mcts2, Gstp1, Cox7a1, Dcp2, Camta2, DEAR1, Ell3,
Snord49b, Timm8b, Cox14, Gm6034, Commd5, 3110056K07Rik, Gimap8, Snx17, Tbc1d10c, Htr2b, Uvssa, Glmp, Taf10, Snord83b, Traf2, Cd68, Eif4g3, Cacna1d, LTO1, Arhgap15os, 2510002D24Rik, Brd8dc, Tbc1d22bos, Stmn1-rs1, Acrbp,
Dmac2, Dok1, 1700120K04Rik, Letmd1, A130010J15Rik, 1810009A15Rik, Nap1l5, Mir1943, Sprtn, Gtpbp6, Efl1, Zbtb22, Gtf2h3, Gpsm3, Gm10814, Ring1, Col9a3, Snord32a, Zfand2b, Cd79a, Atp5po, Prelid1, B2m, Btg1, Foxred1,
Tmem33, Pkn1, Ahsa1, Ccar1, Snapc2, Alkbh7, Pgbd1, Zeb2os, D2hgdh, Sf3a1, Ncor1, Mir5114, Scarna8, Mrps21, Irs2, Mcm4, Snora3, Ociad1, Bicral, Tmem214, H2-L, Gm5901, B3gnt5, Apon, Tnk2os,
Mir875, Kctd11, Bax, BC031181, Klhl5, Klhdc8b, Slc3a2, Trex2, Mir335, Utp6, Mir693, Zfp764l1, Fam174c, Zfp507, Adcy10, Mir5134, Zc3h12a, Prpf40a, Ptpn6, Ktn1, Snrpc, Snora69, Marchf7, Tnfrsf13c, Rab3gap1,
Dnajc9, Unc50, Paqr6, Mcl1, Eif3l, Tfip11, Gpaa1, Tmem127, Mir671, Eif2b4, 6230400D17Rik, H2-M3, Snord45c, Tmc4, Cfl1, Nudt16l1, Cfap119, Mrpl20, Hmgn1, Gm19395, Mir1930, Igflr1, Rnf111, Zswim1, Chtop,
Snord17, Kdm3a, Usf2, Pecam1, Chd2, 9530052E02Rik, Crip1, Eif2b1, Uap1l1, Ywhab, Tmed2, Slfnl1, Fbxl22, Tnf, Rplp0, Snora33, 1600020E01Rik, Snora74a, Il10ra, Mir664, Rgp1, Ints15, Arpp19, Cln5, Lhb,
Ybey, Mrpl49, Tor1aip2, Colgalt1, Gpn2, Rnf123, Pnrc1, Gid8, 0610005C13Rik, Cep95, Pold2, Mif, Faap100, Rps15, Mir19a, Tssk3, Prr12, Dnmt3aos, Cstb, Pmpca, Adat1, Lpgat1, Mir350, Nudt17, Itga10,
Rpl6, Snord70, Sco2, Snora43, Tspyl1, Hnrnpl, Mir302a, Pcgf1, Mss51, Med22, Tlnrd1, Serf2, Or1o4, Zscan2, Ssbp1, Ints5, Zfp708, Cyba, Utp23, Rpl37rt, Ccdc59, Trp53tg5, Ddi2, H2-Q4, Cutc,
Snord99, Mrps7, Mir3082, Eif1, Snf8, Apoe, Prickle3, Prdx3, Tmem210, Tada3, Tmem86b, D930015M05Rik, Oxa1l, Cdk13, Cox20, Snord111, Adhfe1, Snrpe, Snora70, Hsp90ab1, Carmil2, Eml3, Eef1b2, Ufsp1, Mettl6,
Mir3572, Rnf31, Pla2g4b, Ifi35, Tbx6, Fan1, Grwd1, Ccnb2, 5830454E08Rik, Snord35a, Gpr151, Lrrc8a, Cnp, Rpf2, Nxf1, Rpl9, Dgka, Rcsd1, Trim14, Usp19, Cdkn1b, Lsm7, Dnd1, Gm19897, Abca7,
AY074887, Dmac1, Noxred1, Mir1a-2, Necab3, Terb1, Csnk2b, Endog, Gimap5, TAZ, Cfap141, Aup1, Snora75, Mir1839, Ptbp1, Snapc5, Hsd17b8, Ddah2, Rufy3, Cdo1, Cbx3, Nras, Mir451a, Rad23a, Gpank1,
Gm11944, Anapc5, Tcirg1, Unc13d, Mir181a-1, Saxo2, Rom1, Rpl27, Mir3094, Ndufa3, Mir5104, Snord68, Rps6kb2, Mir3087, Cfap97, Mir150, Ercc2, Mir2861, Mirlet7a-1, Slc30a1, H2-T23, Dusp7, Sirt5, Nabp2, Sra1,
Sh3gl1, Slc20a1, Dnajc14, Mir1982, Tmc6, Fam229a, Lias, H2-D1, Tbrg4, Ptger4, 4933439C10Rik, Bcl2l12, Bicra, Il4i1, Mir1960, Eras, Snord45b, Gatad2b, Fbrs, Pim1, Capn15, Mir423, Zfp740, Cherp, Rpl34,
Snord110, Ubfd1, Gps2, Rabac1, Svil, Aar2, Ndufs8, Hyal2, Gpha2, Sptan1, Jmjd8, Ubxn6, Rbmxl1, Ngdn, Amigo3, Zfp646, Crebzf, Tsnax, Ncoa6, Snord19, Erp27, Elf2, Dok3, Spmap1, B3gnt4,
Mirlet7f-1, Gba1, Ubl7, Gm16675, Rack1, Tusc2, Snord73b, Stac3, Mpv17l2, Rpl10, Pam16, Mir144, Rpl4, Lsm10, Dusp1, Gm3219, Slc25a22, LOC106740, Isyna1, Amdhd2, Mir17, Mir33, Ncf1, Mir5121, Mir181b-1,
Shfl, Mir98, Ecm1, Rpl8, Mir1224, Tmem183a, Rps10, Pds5a, Gga3, Synrg, Snord82, Prkcb, Mettl25, Mir3077, 5730408K05Rik, Rabep2, Arid4b, Arf5, Mir195a, Sfpq, Gm5512, Rps15a, Mapda, Pus3, Pik3ca,
Cyth4, Unc119, Gpx2-ps1, Rps5, Zfp7, Il20rb, Htra4, Vwa7, Nt5c, Mir185, Inafm1, Pou6f1, Gimap1, AF357399, Sf1, Naa38, Rbm42, Ddx24, Tfam, Smim7, Vps28, Nfe2l1, Ap3m2, Il10rb, Rps11,
Ric8a, Tma7, Rpl17, Hspd1, Tmx3, Anapc4, Plrg1, Pfn1, Itgb1bp2, Lzic, Pcif1, Fndc9, Pcnx3, Atat1, Mir3062, Trim23, Rpl13, Mir1249, Rbm22, Mir155, Rps3a1, Mul1, Aamp, Gm2518, Mrpl40,
Lcor, Casc3, E230016M11Rik, Tmem200b, Snora68, Rtl6, Myo1g, Ifitm5, Npff, B4galt2, Gm614, R3hdm2, Bin3, BC055324, Mir15a, Tomm6, Mir678, Gm3086, Chml, Nckipsd, Rsrp1, Slc39a5, Pmch, Ccdc97, Tex52,
Fbxl19, Zc2hc1b, Mdp1, Pacs1, Phldb3, Gimap9, Plgrkt, Cep170, Prr7, Gm10336, Pbx2, Snord85, H2-T22, Nsmf, Snapc4, Msmp, Snora65, Ldlrad1, Il27ra, Il17c, Ncln, Rnf151, Ptcd1, Anapc2, Socs3,
D17H6S53E, Lpar2, Snx9, Snhg6, Snn, Gjc2, Snord71, Snora23, Slfn2, Cd2bp2, Lenep, Zc3h10, Dnajb1, Tmem38a, Hapstr1, Mir704, Gcn1, Tektip1, Nthl1, Arhgef2, Snora17, Gm14057, 1700110K17Rik, Nadk, Lrrc73,
Rpl41, Cog8, Kcnj13, Lrwd1, Cwc15, Glce, Arf6, Urb2, Pfdn6, Arid1a, Raver1, Mrpl51, Cactin, Slf2, Snora2b, Pithd1, Snrnp70, Mir706, Olfml3, Rpl11, Gpi1, Tmem203
